hypomyelinating leukodystrophy 2
Rattus norvegicus, Alliance of Genome Resources disease annotations

A hypomyelinating leukodystrophy characterized by autosomal recessive inheritance of nystagmus, impaired motor development, ataxia, choreoathetotic movements, dysarthria, and progressive spasticity that has material basis in homozygous or compound heterozygous mutation in the GJC2 gene on chromosome 1q42.

Identifier: DOID:0060787
Synonyms: HLD2; Pelizaeus-Merzbacher-Like disease, 1; Pelizaeus-Merzbacher-like disease due to GJC2 mutation; PMLD1
Parent terms: is a autosomal recessive disease; is a hypomyelinating leukodystrophy
Evidence codes: IEA electronic annotation

Associated genes (1):
- Gjc2 (gap junction protein, gamma 2): implicated via orthology, IEA based on GJC2 (Hsa), Gjc2 (Mmu)
